Disease: lagophthalmos
Species: Rattus norvegicus
Database: Rat Genome Database disease ontology annotations
Identifier: DOID:12959
Parent terms: is a eyelid disease
Evidence codes: ISO sequence orthology

Genes annotated directly (5):
- Chd7 (chromodomain helicase DNA binding protein 7): ISO from ClinVar PMID:16400610
- Kif5b (kinesin family member 5B): ISO from ClinVar
- Ngly1 (N-glycanase 1): ISO from ClinVar PMID:16199547
- Ube3b (ubiquitin protein ligase E3B): ISO from ClinVar PMID:23687348
- Ugp2 (UDP-glucose pyrophosphorylase 2): ISO from ClinVar PMID:25741868
